Organism: Homo sapiens
Source: ChEA3 tissue library, colon
Content: genes co-expressed with the factor in samples of this tissue

Co-expressed genes (300):
CTXN1, CTU2, TMEM201, BYSL, PUF60, SPINDOC, H2AX, CDT1, CCDC85B, SOX12, NPW, RRP9, BOP1, GPS1, HRAS, UBE2S, P2RY11, KLHL17, EXOSC4, YDJC, PKMYT1, ZNHIT2, CST6, TWNK, FOSL1,
ACD, VARS1, RAC3, RTN4RL2, RNF208, CCDC137, NAT14, LRRC14, SLC25A22, TK1, NOC4L, DNAAF3, DDX54, ZDHHC8, HPS6, MRPL38, RECQL4, PRR7, ATAD3A, GNL1, PLK1, PDF, CA11, TRIM28, AP2S1,
RRS1, NOC2L, GPAT2, IRX4, NKX2-8, POMGNT2, SHISA8, PHF13, TBL3, CDC20, KLC2, ALYREF, PPP1R14B, GTF2H4, NME1, KREMEN2, ZNF668, KCND1, BCL2L12, TEDC2, PRMT1, MRPS2, POLD1, WDR18, JMJD8,
HGS, GABRD, NXPH4, HES4, NUBP2, ADISSP, INPP5E, MEN1, NDUFAF8, CPLX1, GTPBP3, XAB2, CCDC124, LRRC42, THOP1, METRN, DNLZ, BANF1, SNAPC4, NSUN5, SYNGR3, CILP2, GCAT, POLRMT, AC112497.1,
SARS2, AURKB, PROSER2, U2AF2, GRWD1, TMEM147, QDPR, MRPS12, NUP85, CSAG3, NUP188, RBM14, RUVBL2, GAL, PES1, QTGAL, ICAM5, SMPD4, RPS6KA4, PGP, CLPP, DYNC2I2, AMH, ZMYND19, NPM3,
MALSU1, GCSH, TMEM161A, HOXC9, NUDT1, SF3A2, GADD45GIP1, WRAP53, MRTO4, RP1-85D24.1, DPP7, PKN3, PERM1, WDR46, TNFRSF12A, MRPS34, CHTF18, NCAPH2, NR2C2AP, CCDC86, UQCC4, MAGEA2, HAGHL, SLC4A2, PSMB2,
SNRPA, TYMS, C11orf68, CTU1, PAFAH1B3, EIF5A, FBL, FBXL16, SLC2A4RG, FANCG, ISYNA1, SLC39A3, ARVCF, SGTA, DUS3L, RPUSD1, PTDSS2, ERF, NTSR1, KRTAP2-3, SPOUT1, RNPS1, PRR22, RRP1, RANBP1,
LAGE3, RNF26, POLR2E, TOMM40, KCNH3, TP73, UCN, PLEKHN1, DTYMK, PELP1, GEMIN4, CSNK2B, TSEN34, SAP30BP, KRT10-AS1, ZNF428, LZTS2, FOXO6, ELFN2, LARGE2, GAMT, ZIC2, SLX9, BRPF1, EXOSC1,
EIF1AD, MLST8, LIG1, DPH2, LONP1, BRAT1, SURF2, TRAPPC2L, KPTN, OTX1, SLC25A1P1, NPM2, NAA10, GTSF1, PTH2, NT5C3B, SSNA1, YJU2, IRF2BP1, DNAAF5, TNNI3, POP7, SRM, ATAD3B, IMP4,
ATXN7L2, HSF1, IFRD2, C1orf35, FARSA, TUBG1, FBXO5, LRFN1, PUSL1, KCNQ2, MAF1, MAD2L2, RPUSD2, PTGES2, PIERCE1, ANKRD33B, TAF6L, SAC3D1, CPNE7, TMEM203, PTBP1, ZNF296, FEN1, TNFRSF18, B4GALT2,
MLF2, ERI3, KLHL26, TNNT1, EMC8, TSSK5P, PEMT, STMN3, STK32C, CDR2L, SETD1A, PITX3, PRMT5, PHLDA2, HNRNPA0, MCM5, FBXL6, CHERP, NXT1, SNRPB, NACC1, NUTF2, DOHH, EMD, ACTR5,
TRMT1, KRTAP2-5P, CTPS1, NAT9, DUSP7, PNPLA5, FCRLB, FKBPL, TGFBR3L, FDX2, MON1A, PPP5C, PYCR1, RP11-253M7.3, MYBBP1A, UTP4, ABHD16B, ARHGEF19, HASPIN, TROAP, DDX41, RFNG, NOL6, MAGEA3, KIF18B

Transcription factor: ZNF579 (zinc finger protein 579)
